URINARY BLADDER
Homo sapiens, Enrichr library TISSUES Experimental 2025

Set type: genes or proteins expressed in a tissue or cell type
Resource: https://tissues.jensenlab.org/Search

Genes (1523):
SWI5, GTF2F1, TNS2, LAP3, DPH1, SYNM, SPTBN1, GOLM2, ZNF470, GTF2A2, SRRM3, PHF14, CEP57, ARRDC3, SLC25A39, GPR160, KRT25, TAGLN3, CDYL, PLA2G6, PLAAT2, PNLIPRP3, CCL5, ZNF331, RWDD2B,
ZNF664, GPR135, NSD1, RPL7L1, KRT36, DRICH1, DYNC1H1, IFI27L2, MRPL42, ADM, USP17L15, CCDC6, TMEM167A, FGD2, CYLC1, ZZZ3, RBM22, WNT5A, CANT1, PARP3, IL7R, CARD8, FXYD5, DPPA2, FNBP1,
HSPA9, CLIP3, TRAPPC13, TRIM25, TRPA1, TDRD15, SERPIND1, MAP7D2, SEPTIN10, ZNF233, RIPOR2, CREG1, BRIX1, HNRNPUL2, FBN3, ISG20, TMEM74, TTC17, DLGAP1, DRAM2, DUSP5, BBS2, PPEF1, ZNF655, ABCC4,
AKNA, ABHD2, CRY2, KDM4E, KIAA2012, ALAS1, CORO1A, BANK1, TMEM141, TMEM9, GRAMD2B, RSRC2, IRF2, INPP5D, SLC43A2, SPATS2L, IDH2, SPOUT1, COL19A1, GRM8, EN1, CCNK, ECPAS, CEBPZOS, CST9,
SLC35B1, MRPL53, EMX1, BRD9, MT1G, PLEKHB2, PPARG, VASP, ATRAID, KRT27, GPR63, ARL15, BTBD2, SLC10A3, EEIG1, EIF3A, KTN1, ARHGAP15, ZBTB7B, MYCL, CXCL16, HSP90AB1, TRAK2, PDGFRB, DDX3X,
FAM219B, NDUFB4, INTS3, SH2B3, NDST2, AOC3, STK40, DNTTIP2, WDR74, PCARE, MORF4L2, LAPTM4B, H2BW2, MEPCE, ST3GAL5, KITLG, GARIN1B, RGS1, SH2B1, SEC22C, CNOT12, DHX9, AKIRIN2, NSMCE2, PFKP,
CH25H, GVQW3, CMIP, STEAP1, CD3D, CYSLTR2, SLCO4C1, EFCAB10, RHBDL1, MAP3K21, HSDL2, PPP1R12C, CHIC2, ITPKB, IL25, KRT1, CTSD, SLC7A7, CNN2, KCNJ6, PNPLA8, POLD4, KRT19, SCOC, RFPL4AL1,
PITPNB, TMEM69, CAVIN1, KHSRP, ANXA1, CLPSL2, FHIP2B, COL15A1, NAE1, CTSG, RABGAP1, HMG20A, KRT2, MMP9, TMEM215, SCN1A, ANKRD13D, DRP2, IDS, AMN, KMT2E, GALNT15, TGFBI, ADAMTS20, CCDC17,
CWC25, FBXO25, HNRNPA1L2, IFNGR2, PPAN-P2RY11, PRP4K, COL8A1, UCP2, ZNF609, BCL2A1, ACSL3, WDR70, STX7, FAM168B, SELE, OLA1, C3AR1, MARCHF10, MON1B, MT1X, FAM9B, RRN3, BCOR, CLDN8, NRK,
PLCB2, FRA10AC1, GPS2, AK3, TRIB2, PXT1, LEF1, CETN3, KLHL5, ANKH, TANC2, XK, KRT28, DEPDC7, IRS4, NID2, MED11, GRIK1, ZFP62, ATF7, RBPJ, MGAT4B, SETX, PCDHA6, NPLOC4,
EIF4A2, RAI2, ZMAT2, MTIF3, TREML2, MMD2, SLC25A13, EBPL, MCRIP1, NARS1, GART, GABRE, MRPL10, FOXA2, SNRNP25, EXD1, SLC35H1, ZCWPW2, MTHFD2, LSMEM1, PRRX1, GMPS, ECHS1, CXCL2, TLN1,
RARG, SF3B3, INSIG1, FBXO32, LRPAP1, MRPL35, UBE2B, LYSET, SERBP1, HMG20B, CCDC3, HTR3B, USH1G, MED15, USF2, ZNF454, DUSP2, TMEM117, CREB3L1, EVI2A, USP17L2, IVNS1ABP, CXCL6, EIF3B, DDX17,
UQCRC1, CYB561, ZNHIT3, PSMD5, NUP93, KRT12, YAF2, IL17RC, NUS1, ZNF302, MYOF, TSPAN33, ASIC2, MZB1, EXOSC10, CKS2, TSPAN7, ARL4A, MCM5, TMEM35B, ZNF544, AFG3L2, DECR1, MGAT5B, ABCA13,
TMEM196, IL36A, GLT1D1, CFAP299, COL6A1, DHX32, IL10RB, CIRSR, ACOT6, DAG1, WSB1, PCSK7, FARSA, LRPPRC, FBXW2, VEGFB, MYF6, CINP, SKAP2, EZR, PTPN13, ZNF692, CCT3, IFI44, RPL22L1,
ARHGAP12, SPARCL1, NDUFA9, TNNT3, RFPL4A, FBXO8, PITX2, CEACAM7, LRRC73, ASB8, TRIM49C, DEDD, HIP1R, KCNH3, EPB41, KAT6A, TMEM18, PCCB, PPIG, IL2RG, PDZD9, TAF11, CES3, HESX1, TMC4,
PPIAL4A, USP17L21, NFKBIZ, LARGE1, TCAF1, CYP27C1, FAM53C, MS4A4A, LRBA, JMJD8, LETMD1, ALX1, NAA20, CD52, TENT5C, AMOTL2, CPXM2, KRT33B, ACVRL1, DES, ZSWIM7, TMEM214, SLC35A5, DDI1, RRM1,
BET1, LRRC32, NLRP4, SAMTOR, SLC8B1, SLCO2A1, CXCL17, OTP, CXCL8, TMEM14A, SLC22A14, ITGAV, SPI1, CCIN, HS6ST1, XPO7, TMEM140, PLIN3, DIPK2A, MSL2, DNAJB1, GOT2, CCL21, LRRC4C, PRELP,
ZGRF1, C4A, NKG7, TLX3, CCNB1IP1, CCDC89, DSG1, USP3, AKIP1, HSP90B1, KRT3, AAAS, VPS35, SEC24A, ZNF32, ADAMTS1, RAMP2, GTF2E2, SMG5, CALHM3, AATF, ADGRL2, NOL7, KRT77, DUSP11,
RYBP, TCP11X2, KRT26, SERTAD3, CFAP157, CKM, ARID1B, ACO2, WFDC2, RNF34, TRMT2A, MED23, SHLD2, ATL3, DGCR2, GPRC5C, ITGB1BP1, FNBP4, UBALD2, KAT8, CREBL2, ZCRB1, TPP2, NAGK, RPS19,
PKM, KCTD17, AEBP2, ANKRD33B, PXDC1, ADAM33, TCTA, ESR2, ZDHHC16, DNASE1L1, FLOT1, YIPF1, FSTL4, SPZ1, CDC73, FLOT2, CABS1, LSM10, NCK1, UCP3, BPIFB1, LAMA5, SMIM15, ZDHHC17, UNG,
KRT32, ATM, ATN1, PRKAA1, THRSP, ATIC, COQ4, HNRNPL, OR6B1, EFEMP1, LLPH, DNAJC11, HNRNPU, CLIC1, GLT6D1, STAB2, SEC24D, RMND5B, FASTKD2, IFT52, GET1, LHX5, GPATCH8, KLRG2, DCTN2,
PAFAH1B1, SCRN1, SLC38A5, HAUS1, NDUFA10, KSR1, TNFRSF10B, HTR1D, NEFM, YME1L1, FOSB, ZMYM2, PSMD2, RTRAF, WFS1, HMGCS2, CD40, ZYG11A, MEGF11, NR2C1, CSTF1, MT1E, RLN3, ETS2, ZNF146,
ATG13, APOL5, WDR59, RIMS1, ITGB6, COA1, ABCF1, PEBP4, CDT1, MRC2, GUCD1, ATP5PD, DBNDD2, HDAC10, ZNF410, DDAH1, KIAA0930, HIF1A, TMEM47, RPAP3, MALL, CDCA2, MYO1A, MED25, TTLL6,
PSMC2, IFT20, CCDC158, LPAR6, GPR21, CFDP1, SYNPO2, ITGB1, FITM1, DUOX2, FGL2, HPX, HNRNPA3, PTPN11, CCL13, TIMM10, CD37, NCBP2, UBE2W, DRC2, GTF2B, CSMD3, CPSF2, LRRC53, LHFPL6,
MRPS11, IGSF1, NWD2, LOX, CD27, KANK2, CDC42BPB, KRT75, ECRG4, LMNA, UBR4, MEST, TUFM, USP22, ENO1, ACKR1, PADI3, TMEM273, ZNF561, SDHAF2, BCAM, TAAR1, GPR173, ZBTB44, MSTN,
ITIH2, PYGB, CS, OR10X1, EPC1, EMILIN1, TLR4, CBY1, SMNDC1, KRT37, ACAA2, DCAF12, LURAP1L, TMPRSS11B, MXRA8, RHBDF1, TRANK1, PALMD, FGFBP2, TMPRSS2, RASSF4, C1QL2, RPP21, RNPC3, CD1B,
LMNB1, EFTUD2, MIS18BP1, NFYB, NPM1, C4B, ALG14, MATK, TRAP1, TCEAL9, WARS1, PILRA, CENPI, RIPPLY2, INTS12, CHRNA1, MAEA, SPTBN4, KLHL14, WDR6, NDN, SFRP4, JADE2, RNASE11, RBIS,
FOXF1, NTN4, CDC37, FOXD3, MEX3C, DMAC2, CCDC85B, FLG, CCR9, VOPP1, CNDP2, ARL13A, ITGA5, TMEM14B, NUPR1, HNRNPA2B1, TMEM59, ACTR1B, KCTD12, JPT2, ABCG4, ANXA11, TSC22D3, SARAF, OTOP3,
ZNF217, CCL20, KHNYN, LENG8, KRT72, MRPL48, PI3, PCF11, GPD1L, NCOA1, DCAF6, MBD6, PITPNA, B4GALNT4, AKT2, TSPAN17, NPIPA9, AFF1, MRPL58, VCAM1, CEBPB, MRS2, RGS6, NR4A1, TMEM50A,
FREM2, TINF2, LDHC, PLAAT3, HSPA1L, XRCC6, RND3, KANK4, IER2, EME1, SNX24, PRDM1, HSH2D, TDG, SLC35A4, EMB, CSF1, CKAP5, ZDHHC14, ERP27, SPX, CERCAM, NANOS1, KRT78, TOP2B,
PGRMC2, SECISBP2, ACP5, TWF2, LEO1, SS18L2, EPHX1, QRFPR, PYGL, PLG, LMO7, ADIG, ARCN1, KCNG3, ABHD17C, SERP1, NOAZFP, IGFBP2, TRIOBP, PADI4, SLCO3A1, MFSD11, RNF41, EDNRB, KEL,
KDM3B, C8A, HRH4, ZMYND10, ARPC1A, UBE2Q2, PCID2, FAM120AOS, ADAM29, GNPTAB, HOXC5, CWC22, ATP6AP1, PIM2, MCF2, PLK2, AFM, LRP11, MYO1H, GPBP1, BLCAP, ZNF695, EGR2, TMEM203, GJB2,
BDKRB2, CATSPERG, ADIPOR1, GABRA4, HBEGF, USP21, PGBD4, CDC40, GNL2, RAB41, SLFN11, KIF14, RSL1D1, CCL19, MAN1B1, SMPDL3A, MCTP1, CORO2A, EPGN, SMUG1, TKT, DNAJC13, NUMA1, CD58, NPIPA8,
IL10RA, PABIR2, STAT1, SEC11C, GPR137, LRCH4, SYT9, CACNA1E, EML2, ITGB3BP, HNRNPK, MCF2L2, ZHX1, ETFRF1, IRX6, VAPB, PPIB, FCGR1A, TYROBP, KRT13, NREP, GATA4, PIGF, ZNF280A, TCEAL4,
RNF145, PSME2, APPBP2, P4HB, PCDH8, CYTH4, TVP23A, MYLIP, ENTPD1, IL1B, ADAM28, TGFBR2, GADD45A, ICAM3, YIPF4, MRFAP1L1, CD3E, PSPC1, STN1, SF3A3, WDR73, RBM5, USB1, MARCHF2, DDB2,
LEMD2, PLEKHO2, ZNHIT1, CABP5, SPTSSA, YTHDC1, KRIT1, SRGN, PGM2, GAL3ST3, KRCC1, OR1Q1, GNPAT, DAB2IP, RTP2, TMEM167B, B4GALT5, NBEAL2, UNC5CL, PSME4, RHOBTB2, NME2, CHRAC1, KPNB1, SPMIP8,
FAM193B, TBPL1, AIRE, DDX41, SLC51B, FBXL3, ATP6V1A, VCL, SATB1, LYRM1, CCDC172, AEBP1, H2AP, FBXO11, TAGLN, FAM76B, MMP10, TLK2, TAGLN2, FADS2, CHSY1, CRIM1, CRLS1, PCCA, TSR3,
H1-7, NAB1, KLHL31, OLFML1, OR8K1, FBN2, SALL1, KAT2B, POLE4, BBS1, TPM2, ALDH1A1, THAP12, ERICH1, SKIL, SIVA1, UTS2B, PKD2L1, IL15RA, PLPP5, FUBP3, EXOSC9, MTAP, BET1L, FBH1,
PACSIN2, TGM6, DDAH2, HSD11B1, ABCC6, RPL6, CTC1, OR6N2, ALDH4A1, ALOXE3, EIF2S3B, PRR7, CAPN9, STARD6, CCDC117, ELF3, USP17L20, GSTO1, FURIN, SAMM50, MS4A5, ZBED11, SUZ12, LILRB4, PTGS2,
LAMTOR5, RSPH14, PSMC5, SINHCAF, PIAS1, GALNT11, SPINT1, ZSCAN20, KRT6B, TAF12, PCDHB12, RAMP1, HSF4, NLRP2, ARID5A, STAT6, CTSK, UHMK1, DDX39A, VGLL1, CLEC1B, FBXO38, UPF1, NSFL1C, ZNF24,
ATP6V0E1, PRKAR2B, IGF1, ADCY1, ZFAND2A, KPNA7, FYRD1, PDGFD, TALDO1, IMP4, ZNF3, UBA2, SLC39A11, LOC102723553, KEAP1, MAFF, AP2B1, VEPH1, YJU2B, DMRT2, CDC42EP5, TM7SF3, BTN1A1, GPD2, SSNA1,
NAT9, CMTM3, DAZAP2, CCNDBP1, TNXB, SPECC1L, RNF217, FPR3, EIF4A3, SKA1, SERINC5, HSPA1A, XPC, JAKMIP2, UCN3, DYNLL2, GPR19, NIPAL2, CSRNP1, ZNF80, CXCL5, CAMK2N1, GLIS1, RNF220, CCDC62,
VARS1, ERCC3, CXCR4, DAW1, SERF1B, VCP, ACAP1, CLU, EPB41L3, SPATA9, RASGRP2, NPIPA5, FCN1, RPP25L, CDK10, KLF10, NEUROG2, CAVIN2, CUX2, ZDHHC6, JOSD1, PPP1R15B, CNTD1, SORBS1, RASGRP3,
KRT84, FCMR, ARV1, SELENOT, PRMT7, CHCHD3, CDH18, POGK, CYP46A1, CNPPD1, ELF2, ASNS, BUD23, ITPR1, CCDC32, ITGA4, PRSS22, DCTN1, IFT43, KCTD20, MSMP, EXOC5, PROKR2, RIMS2, COL6A3,
DLC1, CCDC15, PIAS3, NFYC, METTL8, TWSG1, ZNF706, COXFA4L2, JDP2, TNKS2, WIPF1, MOAP1, RTP3, ADA2, MBD5, SMTNL1, CCDC28A, SLAMF7, VNN2, ALDH1B1, SMARCC2, KRT5, TMEM63B, LRRC69, GGT6,
NAAA, PPIL2, LARP4, TMEM9B, TMEM134, METTL23, PSMD11, CITED2, SACK1D, SERPINB5, CD69, YWHAZ, RCOR3, TMEM216, INSM2, TNFSF10, SCTR, TMEM233, KIAA1549, HGSNAT, CENPX, RFX5, ANKRD12, MEDAG, KLHL24,
PPA1, TMEM106B, ITM2A, HYOU1, HEG1, ZSCAN22, TATDN2, NABP1, LRRC3B, RHNO1, VPS26A, LDOC1, BOC, GEMIN7, LZTR1, EVPLL, LMBR1L, ILRUN, MIDN, KCNE1, TMEM175, MDH2, UGDH, SLC31A1, AFMID,
PLAGL1, EPB41L1, PPP1R16B, PHB1, CD48, ITGA1, KRT7, FBXL5, LKAAEAR1, SART3, ENTPD4, PHAX, TMEM138, IFI6, IRF9, APOA1, FGF7, PAICS, OGN, TSC22D1, GTF2H3, KANK1, CYFIP1, TMEM45B, NAPG,
NLRP13, BFSP2, PIK3AP1, SLC2A4RG, FBXW4, SP3, POLR3E, MTUS1, BARHL1, FGL1, MED4, MAP3K8, CKB, IFT80, GPS1, TCAIM, PKIG, POLR2F, C1S, PAQR9, AP1B1, C8B, ZDHHC18, POU2AF1, CCNP,
MAGEB16, TPM4, LHFPL3, RSF1, FPR1, URI1, ADGRL4, KRT35, COX16, CLIP4, RGS2, PILRB, SAXO5, MPPE1, RUVBL2, CD163, TRIB1, NDUFS1, SPOP, TRIP4, FAM13A, PALLD, OTUD7A, DSG4, ATP6V0B,
WFDC1, FAM8A1, ETS1, FAM227A, PLEKHM2, NFE2L1, PHF12, SNRNP200, CORO1C, ANKRD49, FBXO9, USP1, CCL18, KCNJ15, PPHLN1, NAGLU, ATP5F1A, ANXA6, RPAIN, BNIP3L, GNPTG, MAGEB17, DRD4, LOC102724023, OXCT1,
LRIT3, DLG5, PALM2AKAP2, EZH1, CLN3, TNNT2, CCNT2, TRAFD1, CHI3L1, TMEM60, OR51T1, OLFM4, DUSP16, RAD51C, CCDC102B, ECD, TRIM73, FAM114A1, RIPPLY3, MED13L, MRPS33, PDLIM7, MDM2, EIF5B, ALLC,
CARTPT, HNRNPM, ITGAE, CAPN1, OR14K1, TFF1, RNF128, IP6K2, AXDND1, TENT2, KRT71, RTP5, ZNF891, APOB, EHD1, HEATR9, METTL21C, ARHGEF12, SLCO1B1, TMEM39A, PEX13, RARA, BTG1, EGR1, ZDHHC13,
ANKRD34B, SYT8, KLF13, CXCL1, FAM174B, PYGO2, ZNF488, TNIP3, RNASE6, PCGF3, SCN2B, GPR139, SLC35A1, STARD3, MTSS1, GGN, LRRN4, PDK4, MCHR1, TMEM147, PPP2R3C, TEX261, C1GALT1C1, PTS, USP17L10,
KMT5A, DNAI4, CXCL9, PPEF2, MSMO1, NHSL3, LRRC47, ACER1, KDM2A, RUVBL1, SLC30A5, SLC25A28, INO80E, ADGRG6, SPPL3, MED14, TMEM54, CLDND2, SYT6, RAMP3, NUDC, RCHY1, CATSPERZ, MRC1, SELENON,
KLF3, CNN1, NEFH, AAGAB, EPS8, PHF11, ASDURF, PRDX2, DUSP13A, NPIPA2, CACNG5, S1PR3, CCT7, ALG8, SSMEM1, UNC93A, PRR13, OTOR, PFKM, GFPT1, PTPRC, CATSPERB, TMBIM4, HSPA1B, CHST8,
COLEC10, SLC20A2, DIXDC1, CSGALNACT1, ARL4D, PIM3, WDR83OS, EEF2, FOS, CSNK1G2, PHYH, ALKBH5, DYNC2LI1, KCTD2, PHF23, IFT22, ATP1A3, ADAMTSL5, CMTM6, MYPN, REPIN1, ZNF280D, OR2K2, RASSF3, SLC4A9,
VHL, SLC71A1, HARS1, CLEC10A, TDP2, PTOV1, TRIP10, CHI3L2, SLC29A2, CHFR, ANO6, SESN1, MED17, PCGF1, APOA5, CCNH, USP17L18, KANSL3, KDM3A, PSMD13, IGFBP4, CST7, SPOCD1, YPEL3, NFKB1,
DYNC1LI2, TP53I13, RBM46, HADH, TEKT2, TAX1BP1, NPM3, ZNF683, TAF1C, KRT6C, MAD2L1BP, ASXL1, GLT8D2, RBBP8NL, IMMP2L, POLR3D, PDGFC, CCDC107, TMEM183A, RNFT1, BLOC1S6, IRX1, LPXN, NFATC2IP, IL17RB,
FFAR3, HDAC2, PRDX1, PSMC3, SCAF8, UBE2J2, MCCC1, CKLF, USP44, LMOD1, TNNI2, CORO1B, TESK1, EFCAB14, TRAF3IP2, PER1, ABCG1, CLDN12, SPTSSB, GLIPR1, ADGRF5, SLC37A3, LDHAL6B, PNPLA2, DYNLT2,
SNX9, ZDHHC4, GOLGB1, NRP2, IRF6, SORBS3, MT2A, NWD1, SIAH2, EHMT1, TOMM6, YIPF2, SUN2, ALAS2, APTX, PDCD2, KDELR3, SLC40A1, SLC4A1, SLC6A15, LAMP5, GDI2, GRHL3
